DUX4 (double homeobox 4)
Homo sapiens, DoRothEA

Confidence scale: A (highest, curated) to E (lowest, predicted from motifs or co-expression)

Confidence C, positive mode of regulation (37):
ADAMTS9, ANO4, ATF7IP, AUTS2, CCDC171, CD200R1, CEP290, CPEB3, CXCL13, DMD, EML5, ESRRG, EXOC4, FBXL5, FILIP1L, GTF2F1, IFT81, NNT, NRDE2, NUP54, PALMD, PMS1, PRKCH, PSEN1, RAI14,
RBBP6, RHOBTB3, SLC14A2, SLC2A2, STIM2, SYBU, TAPT1, TMEM131L, TMTC1, USP3, XIRP2, ZEB2
